# Hyperphenylalaninemia, BH4-Deficient, due to Partial PTS Deficiency

Organism: Homo sapiens
Source: Rat Genome Database disease ontology annotations
Evidence codes: IAGP association of genotype and phenotype

Genes annotated directly (1):
- PTS (6-pyruvoyltetrahydropterin synthase): IAGP from ClinVar; IAGP from ClinVar PMID:10220141; IAGP from ClinVar PMID:25741868

Identifier: DOID:9008812
Synonyms: Hyperphenylalaninemia, bh4-deficient, a, due to partial pts deficiency
Parent terms: is a phenylketonuria
